SPANXA1 (Homo sapiens): relations recorded in curated interaction databases

SPANXA1 interacts with BRCA2 (IntAct/BioGRID) [PMID 28514442, 33961781]; CSAG1 (IntAct) [PMID 32761762]; CSAG2 (IntAct) [PMID 32761762]; CSAG3 (IntAct) [PMID 32761762]; EML2 (IntAct/BioGRID) [PMID 32296183]; GTF2F1 (IntAct/BioGRID) [PMID 28514442, 33961781]; SETBP1 (IntAct/BioGRID) [PMID 25416956, 32296183]; SPANXB1 (BioGRID) [PMID 33961781]; UBB (IntAct/BioGRID) [PMID 28514442, 33961781].